# pronephric glomerular basement membrane

Organism: Danio rerio
Source: ZFIN single-gene phenotypes, by affected structure or process
Aspect: zebrafish anatomy

Membrane between the pronephric podocytes and the pronephric glomerular capillaries.  It is a trilaminar structure composed of the fused basement membranes of the glomerular capillaries and basement membrane of the podocytes.  The capillary membranes touch the GBM at contact points that are separated by pores.  The membrane is semi-permeable allowing water and small molecules to pass into the renal capsular space.

Genes whose perturbation gives this phenotype (16):
- cd2ap (CD2 associated protein): (increased permeability) WT + MO1-cd2ap + MO4-tp53 ZDB-PUB-141003-5
- clvs2 (clavesin 2): (structure) WT + MO1-clvs2 ZDB-PUB-211211-4
- col4a3 (collagen, type IV, alpha 3): (increased thickness) WT + CRISPR1-col4a3 + CRISPR2-col4a3 + CRISPR3-col4a3 + CRISPR4-col4a3 ZDB-PUB-220622-39
- col4a4 (collagen, type IV, alpha 4): (increased thickness) WT + CRISPR1-col4a4 + CRISPR2-col4a4 + CRISPR3-col4a4 + CRISPR4-col4a4 ZDB-PUB-220622-39
- dbl: (cell distributed) dbl<m468> (AB) ZDB-PUB-990105-3; (decreased thickness) dbl<m468> (AB) ZDB-PUB-990105-3; (broken) dbl<m468> (AB) ZDB-PUB-990105-3
- myh9a (myosin, heavy chain 9a, non-muscle): (decreased permeability) WT + MO1-myh9a ZDB-PUB-110823-5; (increased thickness) WT + MO1-myh9a ZDB-PUB-110823-5
- myo1ca (myosin Ic, paralog a): (increased thickness) WT + MO2-myo1ca ZDB-PUB-130708-12; (increased thickness) WT + MO1-myo1ca ZDB-PUB-130708-12
- myo1cb (myosin Ic, paralog b): (increased thickness) WT + MO1-myo1cb ZDB-PUB-130708-12; (increased thickness) WT + MO2-myo1cb ZDB-PUB-130708-12
- p4htmb (prolyl 4-hydroxylase, transmembrane b): (broken) WT + MO3-p4htmb ZDB-PUB-101027-9; (broken) WT + MO1-p4htmb ZDB-PUB-101027-9
- plce1 (phospholipase C, epsilon 1): (disorganized) TL + MO1-plce1 ZDB-PUB-061108-26
- shroom3 (shroom family member 3): (increased permeability) WT + MO2-shroom3 + MO4-tp53 ZDB-PUB-141003-5
- srgap2 (SLIT-ROBO Rho GTPase activating protein 2): (disorganized) AB + MO1-srgap2 + MO4-tp53 ZDB-PUB-171216-3
- sulf1 (sulfatase 1): (structure) WT + MO4-sulf1 ZDB-PUB-190821-4
- sulf2a (sulfatase 2a): (structure) WT + MO2-sulf2a ZDB-PUB-190821-4
- tyro3 (TYRO3 protein tyrosine kinase): (increased permeability) WT + MO1-tyro3 ZDB-PUB-181116-2
- usp40 (ubiquitin specific peptidase 40): (decreased functionality) WT + MO2-usp40 ZDB-PUB-170204-11

Identifier: ZFA:0005313
Synonyms: pronephric glomerular filtration membrane
Parent terms: is a anatomical entity; is a basal lamina; part of pronephric glomerulus
